# Meningomyelocele

Organism: Homo sapiens
Source: DisGeNET, all sources
Class: Congenital Abnormality

Score 0.3 or more (4):
MTHFR, SOD1, SOD2, ALDH1A2

Score 0.1 to 0.3 (20):
VANGL2 FUZ VANGL1 FLNA GLI3 IGF2 ITGB1 CCL2 SNRPB TBXT DLC1 KCNQ1OT1 GRIP1 DACT1 PORCN FRAS1 HES7 BMPER H19 FREM2

Score below 0.1, mostly text-mined (65):
CSF2, LAMC2, SLC19A1, CBS, FGF2, GFAP, SLC2A1, LOC102724560, ACHE, ABCC6, BMP4, CST3, DCX, DNMT3A, FOLH1, FOLR1, FOLR2, FOLR3, KAT2A, GCLC, GOLGA4, HGF, HLA-A, HOXB7, KIT,
LEP, LEPR, MAB21L1, MARCKS, MEOX2, MTHFD1, NARS1, NGF, PAX3, PDGFRA, PTH, RARA, CXCL6, SLC2A2, SLC2A3, SMARCC1, SOX2, SOX3, SP1, ZEB1, TERC, UGCG, FGF23, FZD6, CELSR1,
ACAP1, MBNL2, TUBGCP2, RAB40B, KDM6B, CIC, CD2AP, RIN2, AS3MT, GRHL3, MARCKSL1, SPNS1, PRICKLE1, PRICKLE2, EYS

UMLS: C0025312
